CFHR5
Homo sapiens, miEAA, miRTarBase mature

microRNAs (20):
hsa-miR-6777-3p, hsa-miR-6895-3p, hsa-miR-6833-3p, hsa-miR-4768-5p, hsa-miR-6809-3p, hsa-miR-483-3p, hsa-miR-6818-3p, hsa-miR-6888-3p, hsa-miR-2116-3p, hsa-miR-3664-5p, hsa-miR-6873-3p, hsa-miR-3120-5p, hsa-miR-7110-3p, hsa-miR-1304-3p, hsa-miR-4258, hsa-miR-493-5p, hsa-miR-6817-3p, hsa-miR-593-3p, hsa-miR-4753-3p, hsa-miR-130b-5p
